Organism: Homo sapiens
Source: Harmonizome dataset COSMIC Cell Line Gene CNV Profiles
Set type: cell line
Association: gene-cell line associations by copy number variation of gene across cell lines
Measurement: copy number variation by microarray

High copy number (28):
NOS2, MIR3193, DEFB119, DEFB123, DEFB122, REM1, DEFB124, DEFB121, HM13-AS1, COX4I2, ID1, DEFB118, DEFB115, DEFB116, LINC00028, HM13, BCL2L1, LRATD2, PCAT1, MIR1206, MIR1207, MIR1205, MIR1208, LINC02912, CCAT1,
POU5F1B, MIR1204, PVT1

Low copy number (3):
- HERC2P3 (HERC2 pseudogene 3)
- CNTNAP3B (contactin associated protein family member 3B)
- ELAVL2 (ELAV like RNA binding protein 2)

Gene list: NCI-H647
Human non-small cell lung adenosquamous carcinoma cell line, established from a 56 years old caucasian male. (BRENDA Tissue and Enzyme Source Ontology, BTO_0005294)
